regulation of hormone secretion
Drosophila melanogaster, Gene Ontology annotations

Any process that modulates the frequency, rate or extent of the regulated release of a hormone from a cell.

Identifier: GO:0046883
Parent terms: is a regulation of cell communication; is a regulation of hormone levels; is a regulation of signaling; is a regulation of secretion by cell
Regulates: regulates hormone secretion
Child terms with annotated genes: positive regulation of hormone secretion (10); negative regulation of hormone secretion (7); regulation of peptide hormone secretion (16); regulation of steroid hormone secretion (2)
Aspect: biological process
Evidence codes: IBA biological aspect of ancestor

Genes annotated directly (1):
- 7B2 (7B2): involved in, IBA

Further genes annotated to more specific terms (19):
- CG15537 (uncharacterized protein)
- JhI-21 (Juvenile hormone Inducible-21)
- Itpr (Inositol 1,4,5,-trisphosphate receptor)
- unc-104 (uncoordinated-104)
- teq (Tequila)
- Akh (Adipokinetic hormone)
- GABA-B-R2 (metabotropic GABA-B receptor subtype 2)
- Glut1 (Glucose transporter 1)
- dco (discs overgrown)
- PK1-R (Pyrokinin 1 receptor)
- InR (Insulin-like receptor)
- PICK1 (Protein interacting with C kinase 1)
- dimm (dimmed)
- Gbp1 (Growth-blocking peptide 1)
- Rab1 (Rab1)
- AdipoR (Adiponectin receptor)
- Cph (Chronophage)
- Lst (Limostatin)
- Akt (Akt kinase)
